Organism: Homo sapiens
Source: Enrichr library ChEA 2022
Set type: target genes near binding peaks of a transcription factor in ChIP experiments
Resource: https://maayanlab.cloud/chea3/

Genes (1584):
AADACL2, AANAT, ABCA6, ABCA9, ABCB6, ABCG1, ABLIM2, ABLIM3, ACAD10, ACAD11, ACAD9, ACBD6, ACCS, ACE, ACOX3, ACRBP, ACSF2, ACSS2, ACTBL2, ACTC1, ACTL7A, ADAM12, ADAM17, ADAM22, ADAM32,
ADAM33, ADAP1, ADCK5, ADCY9, ADD1, ADD3, ADH5, ADIPOR1, AEBP1, AEBP2, AFF1, AGAP5, AGPAT4, AGPAT5, AHCYL1, AHI1, AIG1, AK2, AKAP14, AKAP8L, AKR1C1, AKR7A3, ALDH1L1, ALDH3A1, ALG6,
ALK, ALOX15, ALOXE3, AMACR, AMD1, AMMECR1, AMPD3, AMTN, AMY1A, AMY1C, AMZ1, ANAPC16, ANGEL2, ANGPTL3, ANKRD22, ANKZF1, ANO2, ANO9, ANXA2, ANXA9, AP1B1, AP1M1, AP1S2, AP3D1, AP3M2,
APAF1, APEH, APOA1, APOBEC3A, APOC1, APOC4, APOL2, APOL6, APOM, APP, APTX, ARF1, ARF4, ARGFX, ARHGAP18, ARHGAP27, ARHGAP8, ARHGEF38, ARID3C, ARK2C, ARL6IP4, ARL8B, ARMC7, ARMC9, ARMCX5,
ARNT, ARRDC4, ARSJ, ASAH1, ASAP1, ASCC2, ASCC3, ASIP, ASPHD1, ASTN2, ASXL1, ATF7IP, ATG9A, ATIC, ATL3, ATOH8, ATP10A, ATP1A3, ATP2C1, ATP2C2, ATP6V1D, ATP6V1E1, ATP6V1E2, ATP6V1G3, ATP8B4,
ATXN3, AVPR1A, AVPR1B, AWAT2, B3GALT5, B3GNT5, BACE2, BBS7, BCAM, BCL10, BCL2A1, BCL2L15, BCL2L2, BCL6B, BCO2, BEST4, BHMT, BHMT2, BIRC3, BIRC5, BMP5, BMP8A, BOLA3, BRMS1L, BTN2A1,
C1QB, C1QTNF3, CA12, CA14, CACNG5, CALD1, CAMKK2, CAMP, CANT1, CAPN1, CAPN5, CASC3, CASKIN2, CASP3, CASZ1, CATSPER4, CBX8, CCDC106, CCDC107, CCDC121, CCDC152, CCDC157, CCDC158, CCDC17, CCDC28A,
CCDC28B, CCDC50, CCDC86, CCKBR, CCL18, CCL4L1, CCR9, CD151, CD19, CD1A, CD1D, CD244, CD248, CD2BP2, CD34, CD37, CD79B, CD93, CDA, CDC20B, CDC37, CDC42EP5, CDC50A, CDC6, CDCA7L,
CDH5, CDHR1, CDHR4, CDK11B, CDK13, CDK5R2, CDKL1, CDR2L, CDRT15, CDYL, CEACAM20, CEACAM5, CEBPZ, CELF1, CENPL, CEP152, CES1, CES3, CFAP184, CFP, CGB7, CGN, CHD3, CHD4, CHD7,
CHEK1, CHIA, CHN1, CHPF2, CHRNB2, CHST2, CHST8, CHTF8, CISD3, CITED2, CKMT1A, CLCA4, CLCN2, CLCN3, CLCNKA, CLDN1, CLDN12, CLDN9, CLDND2, CLEC14A, CLEC2A, CLEC3B, CLEC4C, CLIC4, CLNS1A,
CLPB, CLPS, CLSPN, CMBL, CMYA5, CNN2, CNOT12, CNOT6L, CNRIP1, CNTN2, CNTNAP5, COG1, COIL, COL18A1, COL5A1, COMMD4, CORO2B, CORO7, CORT, COX17, COXFA4L2, CPA3, CPAP, CPEB2, CPO,
CPPED1, CPSF6, CREB3L1, CREB3L2, CREBBP, CRIP3, CRKL, CRNKL1, CROCC, CRYBA2, CRYBB2, CRYGB, CS, CSMD3, CSNK1A1, CSNK2B, CST6, CST7, CSTA, CTBP2, CTCFL, CTDSPL, CTHRC1, CTR9, CUL4B,
CUL9, CUX2, CUZD1, CWF19L2, CXCL14, CYB561D2, CYB5D1, CYGB, CYP27A1, CYP4F22, DACT3, DAGLB, DAO, DBI, DBR1, DCAF15, DCAF8, DCBLD1, DDA1, DDAH1, DDAH2, DDI1, DDO, DDX20, DDX31,
DDX43, DEAF1, DEFB116, DEK, DEXI, DFFA, DFFB, DGAT1, DGKD, DGKG, DHODH, DHX15, DIO1, DKC1, DLG1, DMGDH, DMRTB1, DMTF1, DNAH14, DNAI2, DNAJB11, DNAJB6, DNAJC9, DND1, DNLZ,
DNM3, DNPEP, DOCK3, DPCD, DPH5, DPM1, DPP7, DPPA3, DPPA5, DPY19L3, DR1, DRC12, DRC8, DRD2, DTNBP1, DUS3L, DUSP23, DUSP28, DUSP6, DYRK1B, E2F3, ECE2, ECHDC2, EDARADD, EDC4,
EDN1, EEF1G, EFCAB3, EFCAB5, EFHC1, EHMT2, EI24, EID1, EIF1AX, EIF2AK3, EIF3F, EIF4A3, EIF4E, EIF4E1B, EIF4G2, EIF4G3, ELAC2, ELF1, ELOVL5, ELOVL7, EMID1, EML5, EMX1, ENDOU, ENGASE,
ENO2, ENPP4, ENPP5, ENPP6, ENPP7, ENTHD1, ENTPD1, ENTPD5, ENTPD7, EPC1, EPHA4, ERAS, ERC1, ERGIC1, ERI2, ERMP1, ERN1, ESRRB, ESYT1, ETS1, ETV6, EXOC1, EXOC3, EXOSC8, F8,
FABP12, FADS6, FAM110C, FAM131A, FAM135A, FAM162B, FAM163B, FAM181A, FAM199X, FAM53C, FAM76B, FANCD2, FAT1, FAT2, FATE1, FBXO33, FBXO36, FBXO9, FBXW11, FCAR, FCGR1A, FCHO2, FDXR, FERD3L, FEV,
FGFR1, FHAD1, FHL3, FHOD3, FITM1, FKBP14, FKBP2, FKBP4, FLG, FLT3, FLYWCH1, FMN1, FMR1, FNBP1, FNDC3B, FNDC5, FOLR1, FOXC2, FOXK1, FOXN1, FPGS, FRK, FRMD3, FRMD4B, FRY,
FTO, FUBP1, FXR2, FXYD5, FZD7, FZD9, FZR1, GABPB1, GABRR2, GADD45B, GAK, GAL3ST3, GALNT4, GALNT8, GARNL3, GATAD2B, GBA3, GBP3, GBP7, GC, GCC1, GCDH, GDF3, GFOD1, GFRA3,
GGCT, GGCX, GH1, GHRHR, GHSR, GIPC2, GJB7, GLI1, GLOD5, GLRA3, GMFG, GNA12, GNA13, GNB3, GNG2, GOLGA5, GOLGA6D, GOPC, GOT1L1, GP1BB, GPATCH3, GPBP1, GPKOW, GPM6A, GPR132,
GPR153, GPR162, GPR171, GPR174, GPR19, GPR20, GPR37, GPR68, GPR82, GPRC5D, GPRIN1, GPT, GPX6, GRAMD4, GRIK1, GRIK4, GRIN3A, GRK6, GRK7, GRM3, GRM7, GRWD1, GSN, GSTA5, GSTT2B,
GTF2H4, GUK1, GUSB, GXYLT1, HAAO, HACE1, HAPLN4, HAUS3, HCLS1, HEATR6, HELB, HELZ, HEPHL1, HERPUD2, HES1, HES4, HES6, HESX1, HINFP, HIVEP1, HK1, HLA-A, HLA-G, HMGCS1, HMGN2,
HMOX2, HMSD, HMX2, HNF4A, HNRNPA3, HNRNPAB, HNRNPR, HOMEZ, HORMAD2, HOXA4, HOXB13, HOXB8, HOXC11, HOXC8, HOXD12, HS3ST3A1, HS3ST3B1, HS6ST2, HSD17B1, HSD17B13, HSD17B7, HSF4, HSPB7, HTR3C, HTRA2,
HTRA3, HYAL4, IARS2, ICOSLG, ID3, IDE, IDH3G, IER5L, IFI16, IFI30, IFITM5, IFNA21, IFNA8, IFNAR1, IFRD2, IFT172, IGF2BP2, IGF2BP3, IGFL1, IKBKB, IL11RA, IL12RB1, IL18BP, IL1R2, IL1RAPL2,
ILDR2, IMPACT, INPP5A, INTS1, INTS2, INTS4, IPO8, IQCF1, IQSEC2, IQUB, IRF9, IRS2, ISCA1, ISL2, ISX, ITGA2B, ITGA5, ITGAV, ITGB2, ITIH3, ITIH5, ITPRIPL1, JAZF1, JUND, KBTBD7,
KCMF1, KCNA5, KCNB1, KCNH3, KCNJ13, KCNJ6, KCNQ5, KEAP1, KIAA0319L, KIAA1586, KIF19, KIF1A, KIF26A, KIF5C, KLC1, KLHDC1, KLHL2, KLHL31, KLHL34, KLHL38, KLHL9, KLK14, KLK5, KLRC1, KLRK1,
KPNA5, KPNA6, KRT17, KRT2, KRT31, KRT32, KRT34, KRT38, KRT80, KRT81, KRTAP1-3, KRTAP10-10, KRTAP10-11, KRTAP10-9, KRTAP12-3, KRTAP20-4, KRTAP21-1, KRTAP21-2, KRTAP3-2, KRTAP4-11, KRTAP4-12, KRTAP5-7, KRTAP6-1, KRTAP8-1, KRTDAP,
L2HGDH, LBP, LCAT, LCE2B, LCE2C, LCE3B, LCN12, LCN2, LDLRAD1, LDOC1, LEFTY2, LELP1, LENG8, LGTN, LHB, LIG4, LILRB5, LIN9, LINGO1, LINGO4, LIPA, LIPN, LIX1L, LLGL2, LMO4,
LNX1, LPAR5, LPCAT4, LRCH4, LRP1B, LRRC37A3, LRRC41, LRRC59, LSM4, LSM5, LTC4S, LTV1, LYG1, LYL1, LYPD6B, LYZL1, MAD2L1, MAF1, MAFK, MAGEA10, MAGEA3, MAGEB3, MAGEC1, MAGEC2, MAK,
MAMLD1, MANEA, MANSC1, MAP2K4, MAP2K7, MAP3K3, MAP7D1, MAPK14, MARVELD1, MARVELD3, MAST1, MATN1, MATN2, MATN3, MATR3, MBTPS2, MCF2L, MCF2L2, MCM4, MCM5, MCOLN3, MDFIC, MDK, MDM2, MDN1,
MECP2, MED23, MED7, MEOX2, MESP1, METTL2A, MFSD6L, MGAT4B, MGLL, MGP, MGST1, MICAL3, MITD1, MKS1, MLF1, MLLT10, MMADHC, MMGT1, MMP28, MMS19, MOCS3, MOGAT1, MON2, MORN1, MOV10,
MPL, MPV17L, MR1, MRGPRD, MRPL44, MRPS23, MRPS30, MRPS9, MRRF, MSH4, MSH5, MSL2, MSRB3, MSTN, MTBP, MTDH, MTHFD2, MTHFS, MTIF2, MTX2, MTX3, MUTYH, MX2, MXI1, MYADM,
MYCBP, MYCBPAP, MYEOV, MYH7, MYL2, MYLK2, MYO19, N4BP1, NAALAD2, NAALADL2, NAB1, NACA, NACAD, NAGPA, NBPF6, NCALD, NCCRP1, NCKIPSD, NCR2, NDFIP2, NDP, NDST1, NDUFA7, NDUFB1, NDUFB10,
NDUFS5, NDUFS8, NEB, NECAB3, NEIL1, NELL2, NEURL1B, NEUROD1, NEUROD4, NEUROG2, NFATC3, NFE2L1, NFE2L3, NFIA, NFIB, NFIX, NHERF4, NIF3L1, NIPAL4, NIPSNAP1, NKAIN1, NKAPL, NKX2-5, NKX6-3, NLGN3,
NLRP11, NLRP7, NMB, NMD3, NME1-NME2, NME5, NMRAL1, NMT2, NOC2L, NONO, NOXO1, NPC1L1, NPDC1, NPPB, NPR3, NPVF, NQO1, NR1D1, NR1I3, NR2C2, NR2E3, NR2F2, NR3C1, NRP1, NRSN2,
NSMCE2, NT5E, NTN5, NUCB1, NUDCD3, NUDT6, NUDT7, NUP205, NYNRIN, NYX, OAZ2, OCM2, ODF2L, ODF4, OGFOD1, OGFR, OLIG2, OLIG3, OLR1, OMA1, OPN4, OPTC, OR10G3, OR10H3, OR13C3,
OR13C5, OR1I1, OR1L4, OR1L8, OR2A25, OR2A42, OR4X2, OR51S1, OR52H1, OR52J3, OR5A2, OR5H14, OR6C6, OR6K3, ORM2, OSCAR, OSGEP, OSMR, OTC, OXR1, P2RY11, P2RY14, P4HTM, PA2G4, PABPN1,
PAF1, PAGE3, PAGE5, PAK3, PAK6, PANK1, PAQR4, PAQR8, PARL, PARP16, PARS2, PAX7, PCBD1, PCDHGA11, PCDHGB6, PCIF1, PCMT1, PDCL2, PDGFD, PDGFRL, PDIA4, PDLIM4, PDXK, PDZD7, PEX14,
PGA5, PGD, PGLYRP1, PGLYRP3, PGM1, PGS1, PHLDB1, PHLDB2, PHOX2A, PHRF1, PHTF2, PI3, PIF1, PIK3C2B, PIK3CB, PIK3CG, PIK3R1, PINK1, PIP4K2B, PIP5K1A, PITPNB, PITPNM2, PITX1, PKD1L1, PKHD1,
PKHD1L1, PKNOX1, PLA2G2D, PLA2G7, PLAC8L1, PLCD4, PLCZ1, PLD1, PLEK, PLEKHA3, PLIN5, PLK2, PLLP, PLXNA1, PLXNC1, PMEPA1, PNCK, PNMA1, PNMA2, PNPLA5, PNPT1, PODXL2, POLB, POLD1, POLD4,
POLH, POLR2G, POLR3C, POM121C, PON2, POP7, POPDC3, POU3F3, POU4F3, POU5F1, PPIAL4D, PPIAL4G, PPIL4, PPM1A, PPP1R14B, PPP1R1B, PPP1R2, PPP1R9A, PPP2R3A, PPP3CA, PPP3R1, PRAMEF20, PRDM15, PRELID2, PREPL,
PRF1, PRH1, PRKAG3, PRKD2, PRKX, PRL, PRMT5, PROC, PROCA1, PROZ, PRPF8, PRPS1L1, PRPSAP1, PRR16, PRR20D, PRR7, PRRX1, PRSS41, PRSS8, PSCA, PSG1, PSMB9, PSMD6, PSMG3, PSORS1C1,
PTCD1, PTP4A3, PTPDC1, PTPN12, PTPN23, PTPRR, PUF60, QRICH2, R3HDML, RAB11A, RAB1A, RAB1B, RAB23, RAB37, RAB3A, RAB3D, RAB3GAP1, RAB40AL, RAB43, RAB5B, RAB8A, RABGAP1, RAD18, RAD23B, RAD52,
RADIL, RAET1L, RAI1, RAPSN, RASEF, RASGRP4, RASSF1, RASSF2, RBM15, RBM18, RBM24, RBM47, RBMS2, RBMX2, RBP1, RBP7, RCC2, RCOR2, RDH11, RDH12, RDH8, RER1, RESP18, RFC1, RFC2,
RFESD, RFT1, RGN, RGPD2, RGPD3, RGS17, RHBDL2, RHBDL3, RHOB, RHOBTB1, RHOC, RHOQ, RHOT1, RHOV, RINT1, RIPK4, RNASEH2A, RNF130, RNF139, RNF144B, RNF181, RNF220, RNF34, RNF38, RNF7,
RNGTT, RNH1, RNPEP, RNPEPL1, ROPN1, RP9, RPL22, RPL22L1, RPL37, RPLP0, RPS21, RPS27, RPS8, RPS9, RRAD, RRAGA, RRAGD, RRBP1, RRP1B, RSF1, RTN4IP1, RTP1, RWDD3, S100A10, S100A12,
S100A2, S100A9, S1PR1, SACK1F, SACM1L, SAMD1, SAMD11, SAMD14, SAMD4B, SAMD8, SAT2, SCGB1D1, SCGB1D4, SCHIP1, SCN4A, SCNN1A, SCNN1D, SCPEP1, SDHAF1, SDR9C7, SDS, SEC14L4, SEC16B, SEC23A, SEC31A,
SEMA3G, SEMA5B, SERHL2, SERINC2, SERINC5, SERP1, SERPINA1, SERPINA9, SERPINB2, SETD4, SF3B2, SFN, SFRP2, SFTPB, SGK1, SGSM2, SGTA, SH3BGR, SH3BP1, SH3BP4, SH3GL2, SH3TC1, SHISA4, SHISA6, SHOX2,
SHPRH, SIAH2, SIGLEC12, SIGLEC6, SIGMAR1, SIKE1, SLAIN1, SLC11A2, SLC12A4, SLC17A8, SLC1A2, SLC1A5, SLC22A14, SLC23A3, SLC24A5, SLC25A22, SLC25A23, SLC25A3, SLC25A33, SLC26A1, SLC27A3, SLC29A2, SLC2A10, SLC2A13, SLC2A5,
SLC30A4, SLC30A9, SLC35A4, SLC35C1, SLC38A3, SLC39A5, SLC48A1, SLC4A4, SLC5A5, SLC67A2, SLC7A2, SLC9A2, SLC9A3, SLCO2B1, SMAP1, SMNDC1, SMPD3, SNX15, SNX7, SOCS1, SOS1, SOX7, SOX9, SP3, SPACA3,
SPACA4, SPATA21, SPATA24, SPATA3, SPATS1, SPCS1, SPDEF, SPDYC, SPHK1, SPIN1, SPNS2, SPRR2B, SPRR2E, SPSB1, SPTA1, SPTAN1, SPTBN4, SRBD1, SRGAP1, SRL, SRPK2, SSBP1, SSH2, SSTR2, SSX2IP,
SSX3, ST6GAL1, ST8SIA3, STARD7, STAT4, STK10, STOML2, STRAP, STT3B, STXBP3, STYK1, SUMF1, SYNE2, SYNRG, SYT12, SYT7, SYVN1, TAAR8, TAF13, TAF7L, TAS2R1, TAS2R20, TAS2R41, TBC1D1, TBC1D16,
TBC1D20, TBC1D9, TBL3, TBX4, TBX6, TBXAS1, TCAP, TCEA3, TCF15, TCF20, TCF23, TCF4, TCF7L2, TCHHL1, TEAD4, TECRL, TEKT2, TEKT3, TERF1, TERF2, TEX101, TEX11, TEX15, TEX2, TFB1M,
TFF2, TFG, TFPI, TGM3, TGM6, THAP3, THPO, THY1, TIAL1, TICAM2, TIGD5, TJAP1, TLE2, TLL2, TLR4, TLR8, TM2D1, TM2D2, TM9SF3, TMC3, TMCO2, TMCO4, TMEM106A, TMEM106C, TMEM134,
TMEM150C, TMEM167B, TMEM169, TMEM18, TMEM184B, TMEM200B, TMEM215, TMEM41A, TMEM53, TMEM54, TMEM60, TMEM79, TMOD4, TMPRSS13, TNFRSF10A, TNFRSF10C, TNFRSF13B, TNFRSF18, TNFRSF1A, TNFRSF6B, TNFRSF8, TNFRSF9, TNNT3, TNS3, TOMM5,
TOMM6, TOR1B, TP53BP2, TPRG1L, TPX2, TRA2A, TRA2B, TRAF1, TRAF3IP3, TRAF5, TRAPPC3, TREX2, TRIB1, TRIM14, TRIM16, TRIM26, TRIM27, TRIM4, TRIM43, TRIM45, TRMT11, TRMT61B, TRNP1, TRPC1, TRPM3,
TRPV3, TRPV4, TSC1, TSLIG1, TSPYL5, TSSK4, TST, TTBK1, TTC13, TTC17, TTC19, TTK, TTLL13, TTN, TTYH2, TUBAL3, TUBB, TUBB1, TUBD1, TUFM, TXNDC8, TYRO3, TYW1, UBAC1, UBAP2L,
UBE2J1, UBE2J2, UBE2NL, UBE2S, UBE2T, UBE2V1, UBTD2, UBXN11, UGGT1, UGT1A1, UNC13D, UNC5D, UPP2, UQCRC1, UQCRC2, USP18, USP22, USP32, USP36, USP39, USP40, USP42, USP44, USP45, USP46,
VAMP2, VAMP3, VAMP5, VASN, VASP, VEZF1, VIL1, VPS13B, VPS28, VPS54, VRK2, VWA3B, VWDE, WDFY2, WDR20, WDR73, WDR75, WDR87, WFDC13, WFDC3, WFIKKN1, WIPF1, WNT16, WNT2B, WNT3A,
WNT9B, WWOX, XAGE3, XBP1, XDH, XIRP2, XKR3, XKR6, XKR7, YIF1B, YIPF1, YIPF4, YWHAB, ZBED2, ZBED5, ZBTB12, ZBTB41, ZBTB5, ZC3H10, ZC3H11A, ZC3H12D, ZC3H15, ZC3H7B, ZC3HAV1, ZC4H2,
ZCCHC10, ZCCHC14, ZDHHC13, ZDHHC19, ZDHHC3, ZFAND2B, ZFAND3, ZFAND5, ZFP42, ZFYVE9, ZHX3, ZIC2, ZKSCAN3, ZNF101, ZNF235, ZNF236, ZNF24, ZNF251, ZNF282, ZNF304, ZNF331, ZNF347, ZNF365, ZNF385A, ZNF414,
ZNF425, ZNF426, ZNF436, ZNF454, ZNF468, ZNF469, ZNF480, ZNF532, ZNF566, ZNF573, ZNF579, ZNF586, ZNF619, ZNF623, ZNF677, ZNF684, ZNF687, ZNF706, ZNF735, ZNF736, ZNF738, ZNF763, ZNF764, ZNF787, ZNF793,
ZNF813, ZNF827, ZNF843, ZNF844, ZP1, ZPBP2, ZSCAN5B, ZSWIM4, ZYG11A

Set: P53 21459846 ChIP-Seq SAOS-2 Human
Study: PMID:21459846
